Transcription factor: BCL6 (BCL6 transcription repressor)
Species: Homo sapiens
Database: ChEA3 tissue library, breast
Content: genes co-expressed with the factor in samples of this tissue

Co-expressed genes (300):
AC092798.2 ARMCX4 PIGHP1 ELMO2 RP11-635N19.2 RP1-168P16.3 CTC-250P20.2 RP11-136H13.2 HERC3 GFI1 NR1D1 OR8B6P MYL6P4 OFD1P15Y MTND5P2 NCAPH2 RP11-747H12.5 RPSAP4 RPSAP18 RP11-574F21.3 RP4-635A23.3 HCLS1 RP1-13D10.3 RPSAP42 EIF4EP4
RPL17P2 ZNF735 SFT2D3 TAS2R62P RP11-24C14.1 OR8B7P ZNF807P AC009963.6 POU6F1 RP11-435F17.3 PHF5AP1 F11R JUNB THEM7P HNMT SYT11 RP11-226L15.1 COX4I1P2 GVINP2 RPL21P11 FNBP4 CHIAP2 RP4-725G10.3 RPL17P44 SETD2
ANGPT4 VN1R46P RP11-290D2.5 KRT18P7 RP11-690I21.3 RP11-77K12.1 RP11-325L12.5 GIMAP1 RPL23AP71 RP3-399J4.4 TPT1P7 CTA-242H14.1 AC064836.3 TSHZ1 TMEM221 IL6STP1 RP11-97C18.1 ZC3HAV1L C3orf18 ZNF726 ACAP1 HNRNPA1P34 RP11-391L3.5 RNF144A EEF1DP1
RPSAP74 RP11-481E4.1 NISCH RP11-184C23.4 HNRNPA1P21 RPSAP21 RP13-235E23.1 RP1-317E23.6 CAMK4 C1QA FRMD4B PP2D1 FBLN7 AC037459.4 TPT1P10 RP11-697H10.1 KLRG1 KMT2C RP11-255H23.2 RRAS PZP2P SDCBPP3 TMCC3 TBPL2 QRICH1
CEBPD ZFP36 RP11-618P13.1 SEC31A AL137860.1 RP11-400K9.1 CD93 RP11-956J14.2 SYF2P2 EZH1 RP11-574M7.2 ZNF479 RP11-397G5.2 RSPH4A USP12PY RIPK3 FRG2C CTD-2370N5.3 ZNF725P MAS1LP1 RP11-193H5.9 AE000659.41 NDUFA5P9 OR9I3P XXBAC-BPG13B8.11
TPT1P14 GAB4 TRAV15 RP5-935K16.2 OR56A4 AC004854.5 CSNK1A1P3 CT476828.11 CT476828.22 RP11-688D15.2 SPIN2A MRPL50P1 PTP4A1P7 ZNF847P RP11-673D15.8 HSPA8P11 AP000641.1 RP11-79P5.10 DHRS4 RP3-509I19.1 AIMP1P1 CTD-2554C21.2 AKR1B1P8 ATP6V1G1P7 RTN3P1
MOV10L1 AC079448.1 NECAP1 FRG2EP RPS7P9 AP000936.5 UPRT SIK3 AC109815.2 IL4 MAT2A RNF207 DNAJA1P6 RP5-961K14.2 RPL10AP3 AC026248.1 OR10D4P ZFP36L1 CARF RP11-193H5.7 BOLA2P2 RP11-170L3.7 KRT18P33 RP11-641C17.2 RP11-616M22.10
RP11-433P17.1 AC136352.3 AC073135.3 RP11-216N21.1 RPGR AKAP8 RNGTTP1 NCR2 RPL3P7 PHF21A BRD1 RPL32P34 TAS2R43 ARAP1 RPL3P12 ACP4 KRT18P6 ARMS2 FO538757.1 SUGT1P3 DIPK2B CLUHP10 RUBCNL OR5AP2 XXYAC-YRM2136_A.2
RP11-301G23.1 RP11-108F13.2 CTD-2160D9.1 HMGN2P11 DENND6A CA11 TCP11L2 RARRES2P11 NAP1L6P RP11-211G3.2 SIDT2 URGCP ADAD2 RGCC KATNIP AC027612.3 ZNF610 RP11-270F18.2 ENPP6 RP11-341D18.6 RPL23AP55 CCDC186 STAT3 C1RL RPL7L1P3
DDX59 RP11-137N23.1 RPL23AP11 RP5-827C21.1 AP000347.2 TMEM198B GAPDHP50 NKTR KDM6B PDGFRB RP11-359H18.2 NFATC4 TMEM170A ST13P15 EDNRB XAB2 PPARG VAMP2 KLF9 FRG2B PPIAP15 SELENON SLC25A15P4 WASH3P NDOR1
PLA2G6 PTCH1 MYO1F RP11-404O13.4 GBA2 HNRNPA3P12 CALCOCO1 RALGDS RERE FAM53C PNLIP SPTBN5 GPR4 GS1-531I17.3 STAT5A NFKBIZ AMDHD1 ADCY4 RNF11P2 BBIP1 ADRA2B SPATA21 RPS7P12 DAAM2 SNRK
TPT1P2 SPDYE21 ZNF408 NID1 RP11-429P3.2 SERPING1 TLE3 CTD-2349P21.1 ABC7-42391500H16.4 PECAM1 POLR2D ACVRL1 ESRRAP2 FRG2FP ARHGEF15 GAS7 PDZRN3 BLTP1 C1R ZNF791 RCSD1 RP11-745A24.1 AC144530.1 VENTXP4 PELI1
